Compound: RO0318649-000
Species: Homo sapiens
Database: Probes & Drugs

Targets (5):
- GSK3A (glycogen synthase kinase 3 alpha): inhibitor; biochemical pActivity 6.1
- GSK3B (glycogen synthase kinase 3 beta): inhibitor; biochemical pActivity 5.87
- PRKCA (protein kinase C alpha): biochemical pActivity 5.22
- PRKCB (protein kinase C beta): biochemical pActivity 5.1
- PRKCG (protein kinase C gamma): biochemical pActivity 5.1
